negative regulation of post-translational protein modification
Gallus gallus, Gene Ontology annotations

Any process that stops, prevents or reduces the frequency, rate or extent of post-translational protein modification.

Identifier: GO:1901874
Synonyms: down regulation of post-translational amino acid modification; down regulation of post-translational modification; down regulation of post-translational protein modification; down regulation of posttranslational amino acid modification; down regulation of posttranslational modification; down regulation of posttranslational protein modification
Parent terms: is a negative regulation of protein modification process; is a regulation of post-translational protein modification
Regulates: negatively regulates post-translational protein modification
Child terms with annotated genes: negative regulation of protein modification by small protein conjugation or removal (36)
Aspect: biological process
Evidence codes: IEA electronic annotation

Genes annotated directly (3):
- FLCN (folliculin): involved in, IEA
- P3H1 (prolyl 3-hydroxylase 1): involved in, IEA
- CRTAP (cartilage associated protein): involved in, IEA

Further genes annotated to more specific terms (36):
A0A8V0XYT9, BAG2, BAG5, CAPN3, CAV1, CEP63, CEP78, CHP1, CTNNB1, DCUN1D3, DNAJA1, GN3L, HDAC8, HSF2, IVNS1ABP, KLHL40, MAD2L2, MINAR1, N4BP1, NXN, OGT, PARK7, PIAS3, PINX1, PRKCE,
PRMT3, SENP2, SH3RF2, SPOPL, SPRY2, SQSTM1, SVBP, TNFAIP3, UFL1, USP4, WNK1
